Organism: Sus scrofa
Source: Gene Ontology annotations
Aspect: molecular function
Evidence codes: IBA biological aspect of ancestor; IDA direct assay; IEA electronic annotation; ISS sequence or structural similarity

Genes annotated directly (3):
- BIRC5 (baculoviral IAP repeat containing 5): enables, ISS
- GJA1 (gap junction protein alpha 1): enables, IEA; ISS
- PRNP (prion protein): enables, IDA PMID:16004966; IEA

Genes annotated directly: enables, IEA (27):
- ATF5 (activating transcription factor 5)
- CACYBP (calcyclin binding protein)
- CDK5RAP2 (CDK5 regulatory subunit associated protein 2)
- CEP135 (centrosomal protein 135)
- CKAP5 (cytoskeleton associated protein 5)
- CLASP1 (cytoplasmic linker associated protein 1)
- CLASP2 (cytoplasmic linker associated protein 2)
- DCTN1 (dynactin subunit 1)
- EML1 (EMAP like 1)
- EML2 (EMAP like 2)
- FYN (FYN proto-oncogene, Src family tyrosine kinase)
- HDGFL3 (HDGF like 3)
- KATNIP (katanin interacting protein)
- KIF14 (kinesin family member 14)
- LRRK2 (leucine rich repeat kinase 2)
- MAP1A (microtubule associated protein 1A)
- MAP1S (microtubule associated protein 1S)
- MAP2 (microtubule associated protein 2)
- MAP4 (microtubule associated protein 4)
- MAPT (microtubule associated protein tau)
- NEFL (neurofilament light chain)
- NUMA1 (nuclear mitotic apparatus protein 1)
- PADI6 (peptidyl arginine deiminase 6)
- PHF6 (PHD finger protein 6)
- PPP1R42 (protein phosphatase 1 regulatory subunit 42)
- RITA1
- TBCC

Genes annotated directly: enables, IEA; IBA (4):
IFT81, TPPP, TPPP2, TPPP3

Genes annotated directly: enables, IBA (17):
- AGBL2 (AGBL carboxypeptidase 2)
- TTLL1
- AGTPBP1 (ATP/GTP binding carboxypeptidase 1)
- TTLL5
- AGBL1 (AGBL carboxypeptidase 1)
- STMND1 (stathmin domain containing 1)
- TTLL9
- TTLL7
- STMN3 (stathmin 3)
- TTLL11
- STMN4 (stathmin 4)
- STMN2 (stathmin 2)
- STMN1 (stathmin 1)
- DLEC1 (DLEC1 cilia and flagella associated protein)
- AGBL3 (AGBL carboxypeptidase 3)
- AGBL5 (AGBL carboxypeptidase 5)
- TBCA

Genes annotated directly: enables, IBA; IEA (4):
- CPAP (centrosome assembly and centriole elongation protein)
- NCALD (neurocalcin delta)
- TTLL4
- TTLL6

Further genes annotated to more specific terms (245):
A0A287AQA7, A0A287AYW1, A0A8W4FGX9, ABRAXAS1, ABRAXAS2, APC, APC2, ARHGEF2, ARL3, ARL4C, B9D2, BCAS3, BCL2L11, BEX4, BLOC1S2, BRCA2, BRSK1, CAMSAP1, CAMSAP2, CAMSAP3, CAPN6, CAV3, CCDC13, CCDC170, CCDC181,
CCDC61, CCDC66, CCDC69, CCDC88A, CCDC88C, CCP110, CCSAP, CCSER2, CENPE, CENPF, CENPV, CEP295, CEP350, CEP44, CEP57, CEP57L1, CEP70, CETN2, CETN3, CFAP100, CFAP157, CGN, CLIP1, CLIP2, CLIP3,
CLIP4, DCDC1, DCX, DDX3X, DIAPH3, DIP2B, DLGAP5, DNAI7, DNM1, DNM2, DNM3, DRC4, DRG1, DST, EMD, EML3, EML4, EML5, EML6, ENKD1, EZR, F1SBY7, F1SMH1, FAM110C, FAM161A,
FES, FEZ1, FGD4, FHDC1, FMN1, FNTA, FSD1, FTCD, GAPDH, GAS2, GAS2L1, GAS2L2, GAS2L3, GIT1, GJB6, GTSE1, HAUS4, HAUS7, HAUS8, HDAC6, HOOK2, HOOK3, HTT, IFT54, IFT74,
INO80, JAKMIP1, JAKMIP2, JAKMIP3, JMY, KATNA1, KATNAL1, KATNAL2, KATNB1, KATNBL1, KIF11, KIF12, KIF13A, KIF13B, KIF15, KIF16B, KIF17, KIF18A, KIF18B, KIF19, KIF1A, KIF1B, KIF1C, KIF20A, KIF20B,
KIF21A, KIF21B, KIF22, KIF23, KIF24, KIF26A, KIF26B, KIF27, KIF2A, KIF2B, KIF2C, KIF3A, KIF3B, KIF3C, KIF4A, KIF5A, KIF5B, KIF5C, KIF6, KIF7, KIF9, KIFC1, KIFC2, KIFC3, KNSTRN,
KRIT1, LOC110258441, LOC110258506, LOC110259833, LRPPRC, LUZP1, MACF1, MACO1, MAP10, MAP1B, MAP6, MAP6D1, MAP7D2, MAP9, MAPRE1, MAPRE2, MAPRE3, MARK4, MAST1, MAST2, MID1, MID2, MTCL1, MTCL2, MTCL3,
MTUS1, MTUS2, MX1, MX2, NDC80, NDE1, NDEL1, NDRG1, NEDD1, NEIL2, NME8, NUF2, NUSAP1, PACRG, PAFAH1B1, PDCD5, PLK1, POLB, PRC1, PSRC1, RAB11A, RACGAP1, REEP1, REEP3, REEP4,
RFFL, RGS14, RMDN2, RMDN3, RP1, SACK1D, SAXO1, SAXO2, SAXO6, SBDS, SETD2, SKA1, SKA2, SKA3, SMC3, SNCA, SPACA9, SPAG5, SPAG8, SPAST, SPATA4, SPC24, SPIRE1, SPIRE2, SPMIP6,
SSNA1, TAOK1, TBCB, TBCD, TBCE, TOGARAM2, TPGS1, TRAPPC14, TUBGCP2, TUBGCP3, TUBGCP4, TUBGCP5, TUBGCP6, VAPB, WASHC1, WASL, WDR90, WHAMM, WIPF3, ZNF207

GO term: tubulin binding
Binding to monomeric or multimeric forms of tubulin, including microtubules.
Identifier: GO:0015631
Parent terms: is a cytoskeletal protein binding
Child terms with annotated genes: microtubule binding (227); alpha-tubulin binding (25); gamma-tubulin binding (24); beta-tubulin binding (22)
